purine nucleobase biosynthetic process
Nakaseomyces glabratus CBS 138, Gene Ontology annotations

The chemical reactions and pathways resulting in the formation of purine nucleobases, one of the two classes of nitrogen-containing ring compounds found in DNA and RNA, which include adenine and guanine.

Identifier: GO:0009113
Synonyms: purine base anabolism; purine base biosynthesis; purine base biosynthetic process; purine base formation; purine base synthesis
Parent terms: is a purine nucleobase metabolic process; is a nucleobase biosynthetic process; is a purine-containing compound biosynthetic process
Child terms with annotated genes: purine nucleobase salvage (1); adenine biosynthetic process (3)
Aspect: biological process
Evidence codes: IEA electronic annotation

Genes annotated directly (2):
- CAGL0H07887g: acts upstream of or within, IEA
- CAGL0M13717g: acts upstream of or within, IEA

Further genes annotated to more specific terms (3):
CAGL0I04444g, MET6, CAGL0J10494g
